Organism: Schizosaccharomyces pombe
Source: Gene Ontology annotations
Aspect: biological process
Evidence codes: IBA biological aspect of ancestor; IDA direct assay; IEA electronic annotation; ISO sequence orthology

Genes annotated directly (5):
- plc1 (phosphoinositide phospholipase C Plc1): involved in, ISO
- ipk1 (inositol 1,3,4,5,6-pentakisphosphate (IP5) kinase): involved in, IBA
- kcs1 (inositol polyphosphate kinase): involved in, IEA; IBA
- arg82 (inositol polyphosphate kinase): involved in, IEA; IBA
- asp1 (inositol hexakisphosphate kinase/inositol pyrophosphate synthase): involved in, IDA PMID:25254656; IBA; IEA

GO term: inositol phosphate biosynthetic process
The chemical reactions and pathways resulting in the formation of an inositol phosphate, 1,2,3,4,5,6-cyclohexanehexol, with one or more phosphate groups attached.
Identifier: GO:0032958
Synonyms: inositol phosphate anabolism; inositol phosphate biosynthesis; inositol phosphate formation; inositol phosphate synthesis
Parent terms: is a inositol phosphate metabolic process; is a polyol biosynthetic process; is a organophosphate biosynthetic process
